Organism: Homo sapiens
Source: Human Phenotype Ontology gene annotations

Genes with this phenotype in their diseases (7):
- COL4A3 (collagen type IV alpha 3 chain): Autosomal recessive Alport syndrome (ORPHA:88919, frequent); autosomal dominant Alport syndrome (OMIM:104200); X-linked Alport syndrome (OMIM:301050)
- COL4A4 (collagen type IV alpha 4 chain): Autosomal recessive Alport syndrome (ORPHA:88919, frequent); X-linked Alport syndrome (OMIM:301050)
- COL4A5 (collagen type IV alpha 5 chain): X-linked Alport syndrome (OMIM:301050)
- PRPH2 (peripherin 2): Retinitis punctata albescens (ORPHA:52427, occasional)
- RDH5 (retinol dehydrogenase 5): Retinitis punctata albescens (ORPHA:52427, occasional)
- RHO (rhodopsin): Retinitis punctata albescens (ORPHA:52427, occasional)
- RLBP1 (retinaldehyde binding protein 1): Retinitis punctata albescens (ORPHA:52427, occasional)

Genes in whose patients this phenotype was looked for and not seen (1):
- CRYAB (crystallin alpha B): cataract 16 multiple types (OMIM:613763, 0/16)

Further genes annotated to more specific terms (2):
COL4A6, LAMB2

Phenotype: Lenticonus
A conical projection of the anterior or posterior surface of the lens, occurring as a developmental anomaly.
Identifier: HP:0001142
Parent terms: is a Abnormality of lens shape
Child terms with annotated genes: Anterior lenticonus (4); Posterior lenticonus (1)
